# Hereditary Nonpolyposis Colorectal Cancer

Organism: Homo sapiens
Source: DisGeNET, curated associations
Class: Neoplastic Process

Associated genes (29):
- MSH2 (mutS homolog 2): score 1.00; CLINGEN, CTD, ORPHANET; 11 papers
- MLH1 (mutL homolog 1): score 0.90; CTD, ORPHANET; 7 papers
- MSH6 (mutS homolog 6): score 0.80; CLINGEN, CTD, ORPHANET; 14 papers
- PMS2 (PMS1 homolog 2, mismatch repair system component): score 0.80; CLINGEN, CTD, ORPHANET; 12 papers
- EPCAM (epithelial cell adhesion molecule): score 0.70; CTD, ORPHANET; 3 papers
- MLH3 (mutL homolog 3): score 0.70; CLINGEN, CTD, ORPHANET; 7 papers
- TGFBR2 (transforming growth factor beta receptor 2): score 0.60; CTD, ORPHANET; 1 papers
- FAN1 (FANCD2 and FANCI associated nuclease 1): score 0.50; CLINGEN, ORPHANET; 4 papers
- APC (APC regulator of Wnt signaling pathway): score 0.40; CTD; 1 papers
- KRAS (KRas proto-oncogene, GTPase): score 0.40; ORPHANET; 1 papers
- PMS1 (PMS1 homolog 1, mismatch repair system component): score 0.40; ORPHANET; 0 papers
- MSH3 (mutS homolog 3): score 0.39; CLINGEN; 6 papers
- EXO1 (exonuclease 1): score 0.35; CLINGEN; 6 papers
- PALB2 (partner and localizer of BRCA2): score 0.34; CLINGEN; 7 papers
- ATM (ATM serine/threonine kinase): score 0.33; CLINGEN; 6 papers
- CHEK2 (checkpoint kinase 2): score 0.33; CLINGEN; 12 papers
- CDH1 (cadherin 1): score 0.32; CLINGEN; 6 papers
- PIK3CA (phosphatidylinositol-4,5-bisphosphate 3-kinase catalytic subunit alpha): score 0.32; ORPHANET; 1 papers
- BARD1 (BRCA1 associated RING domain 1): score 0.30; CLINGEN; 4 papers
- CD44 (CD44 molecule (IN blood group)): score 0.30; CTD; 1 papers
- CDKN1B (cyclin dependent kinase inhibitor 1B): score 0.30; CLINGEN; 8 papers
- CTNNA1 (catenin alpha 1): score 0.30; CLINGEN; 0 papers
- EPHX1 (epoxide hydrolase 1): score 0.30; CLINGEN; 3 papers
- PTPRJ (protein tyrosine phosphatase receptor type J): score 0.30; CLINGEN; 1 papers
- RPS20 (ribosomal protein S20): score 0.30; CLINGEN; 2 papers
- SMARCA4 (SWI/SNF related BAF chromatin remodeling complex subunit ATPase 4): score 0.30; CLINGEN; 2 papers
- XRCC4 (X-ray repair cross complementing 4): score 0.30; CLINGEN; 1 papers
- SEMA4A (semaphorin 4A): score 0.30; CLINGEN; 2 papers
- NFKBIZ (NFKB inhibitor zeta): score 0.30; CLINGEN; 1 papers

UMLS: C1333990
